# MIR503HG (MIR503 host gene)

Organism: Homo sapiens
Source: LncTarD

Positively regulated targets (4):
- CEBPB (CCAAT enhancer binding protein beta): Cervical cancer, ceRNA(miR-191), cell proliferation(-);cell invasion(-);apoptosis process(+); PMID 33928605
- E-cadherin: Urinary bladder cancer, cell proliferation(-);cell growth(-);cell metastasis(-);epithelial to mesenchymal transition(-); PMID 30672010
- PDCD4 (programmed cell death 4): Hepatocellular carcinoma, ceRNA(miR-15b), cell migration(+);cell invasion(+);angiogenesis(+);epithelial to mesenchymal transition(+); PMID 33046427
- SMAD3 (SMAD family member 3): Hypertrophic scar, ceRNA(miR-143-3p), cell proliferation(+);cell invasion(+);apoptosis process(-); PMID 33819360

Negatively regulated targets (7):
- miR-489-3p: Non-small cell lung cancer, cell proliferation(+);apoptosis process(-); PMID 31983569
- N-cadherin: Urinary bladder cancer, cell proliferation(-);cell growth(-);cell metastasis(-);epithelial to mesenchymal transition(-); PMID 30672010
- SNAI1 (snail family transcriptional repressor 1): Urinary bladder cancer, cell proliferation(-);cell growth(-);cell metastasis(-);epithelial to mesenchymal transition(-); PMID 30672010
- ZEB1 (zinc finger E-box binding homeobox 1): Urinary bladder cancer, cell proliferation(-);cell growth(-);cell metastasis(-);epithelial to mesenchymal transition(-); PMID 30672010
- miR-625-5p: Non-small cell lung cancer, cell proliferation(+);apoptosis process(-); PMID 31983569
- TGFB2 (transforming growth factor beta 2): Colorectal cancer, cell migration(-);cell invasion(-); PMID 31278965
- WNT1 (Wnt family member 1): Non-small cell lung cancer, cell proliferation(+);apoptosis process(-);tumorigenesis(+); PMID 31858550
